GO term: Vma12-Vma22 assembly complex
Species: Candida albicans SC5314
Database: Gene Ontology annotations
Description: A protein complex that is involved in the assembly of the V-ATPase complex. In the budding yeast Saccharomyces cerevisiae, this complex consists of Vma12p and Vma22p.
Identifier: GO:1990871
Parent terms: is a protein-containing complex
Aspect: cellular component
Evidence codes: IBA biological aspect of ancestor

Genes annotated directly (1):
- VMA22 (Vma22p): part of, IBA
